Organism: Schizosaccharomyces pombe
Source: Gene Ontology annotations
Aspect: molecular function
Evidence codes: IBA biological aspect of ancestor; IEA electronic annotation

Genes annotated directly: enables, IEA; IBA (4):
pdc101, pdc102, pdc201, pdc202

GO term: pyruvate decarboxylase activity
Catalysis of the reaction: a 2-oxo acid = an aldehyde + CO2.
Identifier: GO:0004737
Parent terms: is a carboxy-lyase activity
